HSP90AB2P (Homo sapiens): relations recorded in curated interaction databases

HSP90AB2P interacts with AAR2 (BioGRID) [PMID 28515276]; ACTR2 (BioGRID) [PMID 35271311]; AHSA1 (BioGRID) [PMID 35271311]; AIMP2 (BioGRID) [PMID 35546148]; ANLN (BioGRID) [PMID 31586073]; ATXN3 (BioGRID) [PMID 30455355]; BCAR1 (IntAct) [PMID 28007913]; BRCA1 (BioGRID) [PMID 26831064]; CAMK2A (IntAct/BioGRID) [PMID 31980649]; CAMKMT (BioGRID) [PMID 23349634]; CAND1 (IntAct/BioGRID) [PMID 21145461]; CAPZB (BioGRID) [PMID 35271311]; CASP9 (IntAct/BioGRID) [PMID 31980649]; CCNF (BioGRID) [PMID 36114006]; CDC37 (BioGRID) [PMID 33961781]; CDK7 (BioGRID) [PMID 36042349]; CFTR (IntAct) [PMID 29924966, 36012204]; CHMP4B (BioGRID) [PMID 31586073]; CIT (BioGRID) [PMID 31586073]; CLK1 (BioGRID) [PMID 26167880]; CLUH (BioGRID) [PMID 22863883]; COP1 (BioGRID) [PMID 37689310]; COPS5 (IntAct/BioGRID) [PMID 21145461]; CSK (IntAct/BioGRID) [PMID 31980649]; CSNK2A1 (BioGRID) [PMID 35271311].
HSP90AB2P interacts with CSNK2A2 (BioGRID) [PMID 35271311]; CUL1 (IntAct/BioGRID) [PMID 21145461]; CUL2 (IntAct/BioGRID) [PMID 21145461]; CUL3 (IntAct/BioGRID) [PMID 21145461]; DNAJB6 (BioGRID) [PMID 35271311]; DNAJC7 (BioGRID) [PMID 35271311]; ECT2 (BioGRID) [PMID 31586073]; EEF1AKMT3 (BioGRID) [PMID 23349634]; EFTUD2 (BioGRID) [PMID 28515276]; EGLN3 (BioGRID) [PMID 26972000]; ERBB2 (IntAct/BioGRID) [PMID 35384245]; ESR1 (IntAct/BioGRID) [PMID 31527615]; FGF11 (BioGRID) [PMID 28027390]; FGR (IntAct/BioGRID) [PMID 31980649]; FKBP5 (BioGRID) [PMID 35271311]; FKBP8 (BioGRID) [PMID 35271311]; FLT4 (IntAct/BioGRID) [PMID 35384245]; GNB2 (BioGRID) [PMID 37689310]; HCK (IntAct/BioGRID) [PMID 31980649]; HPSE (IntAct/BioGRID) [PMID 30833792]; HRAS (BioGRID) [PMID 30442766]; HSP90AA1 (BioGRID) [PMID 22939629]; HSP90AB1 (BioGRID) [PMID 33961781]; JUN (IntAct) [PMID 25609649]; KIF14 (BioGRID) [PMID 31586073].
HSP90AB2P interacts with KIF23 (BioGRID) [PMID 31586073]; KRAS (BioGRID) [PMID 30442766]; LARP7 (BioGRID) [PMID 29845934]; LATS1 (BioGRID) [PMID 35941108]; LMNA (BioGRID) [PMID 32344865]; MAP1LC3A (IntAct) [PMID 20562859]; MAP1LC3B (IntAct) [PMID 20562859]; MAP3K14 (IntAct/BioGRID) [PMID 30833792]; MAPK3 (IntAct/BioGRID) [PMID 31980649]; MAPT (IntAct) [PMID 35063084]; MCM2 (BioGRID) [PMID 25963833]; MEPCE (BioGRID) [PMID 29845934]; METTL22 (BioGRID) [PMID 23349634]; MYC (BioGRID) [PMID 29467282, 36424410]; MYSM1 (BioGRID) [PMID 32466590]; NEK4 (IntAct/BioGRID) [PMID 27173435]; NFKB1 (IntAct) [PMID 25609649]; NRAS (BioGRID) [PMID 30442766]; NTRK1 (BioGRID) [PMID 25921289]; NXF1 (BioGRID) [PMID 22658674]; OTUB1 (IntAct) [PMID 26752685]; PCK1 (BioGRID) [PMID 21726808]; PGR (IntAct) [PMID 33846359]; PHB1 (BioGRID) [PMID 27025967]; PLEKHA4 (BioGRID) [PMID 31091453].
HSP90AB2P interacts with PRKCE (IntAct/BioGRID) [PMID 31980649]; PRKCG (IntAct/BioGRID) [PMID 31980649]; PRKN (BioGRID) [PMID 35256949]; PRPF8 (BioGRID) [PMID 28515276]; PTGES3 (BioGRID) [PMID 35271311]; RAF1 (IntAct/BioGRID) [PMID 31980649]; RALY (BioGRID) [PMID 22939629]; RBM39 (BioGRID) [PMID 28302793]; RECQL4 (BioGRID) [PMID 29229926]; RICTOR (BioGRID) [PMID 35973513]; RPS6KA1 (IntAct/BioGRID) [PMID 31980649]; RPS6KA3 (IntAct/BioGRID) [PMID 31980649]; RUFY1 (BioGRID) [PMID 36282215]; RUVBL2 (BioGRID) [PMID 35271311]; SCARB2 (IntAct/BioGRID) [PMID 30833792]; SHMT2 (BioGRID) [PMID 22658674]; SLC2A1 (BioGRID) [PMID 35271311]; SLC35B2 (BioGRID) [PMID 35271311]; SOCS1 (IntAct/BioGRID) [PMID 31980649]; SOX2 (BioGRID) [PMID 34732716]; SPRTN (BioGRID) [PMID 33567341]; SRPK2 (IntAct/BioGRID) [PMID 32707033]; STIP1 (BioGRID) [PMID 35271311]; TERF1 (BioGRID) [PMID 20811636]; TERF2 (BioGRID) [PMID 20811636].
HSP90AB2P interacts with TESK2 (IntAct/BioGRID) [PMID 32707033]; TIPARP (BioGRID) [PMID 35439318]; TNK2 (IntAct/BioGRID) [PMID 28739485, 31980649]; TOMM34 (BioGRID) [PMID 22863883]; TP53 (BioGRID) [PMID 32807901]; TRIM16 (BioGRID) [PMID 22863883]; TRIM31 (BioGRID) [PMID 34650049]; TRIM67 (BioGRID) [PMID 36215168]; UBAC2 (IntAct) [PMID 22119785]; USP11 (BioGRID) [PMID 33567341]; WHRN (IntAct/BioGRID) [PMID 27173435]; WWOX (BioGRID) [PMID 30619736]; ZBTB18 (IntAct) [PMID 35800763]; ZRANB1 (BioGRID) [PMID 35944360].